Set: synaptonemal complex
Species: Homo sapiens
Database: Harmonizome dataset COMPARTMENTS Text-mining Protein Localization Evidence Scores
Description: A proteinaceous scaffold found between homologous chromosomes during meiosis. (Gene Ontology, GO_0000795)
Set type: cellular component
Association: protein-cellular component associations from automated text-mining of biomedical literature
Measurement: association by text-mining

Genes (184):
SYCP3 SYCP1 MLH1 SPO11 FUT3 RAD51 SYCP2 MSH4 STAG3 SMC3 SMC1B SYCE1 SYCE2 HORMAD1 TEX12 DMC1 P3H4 HFM1 RAD21 HSPA2 STRA8 MND1 MSH5 TEX11 RAD50
REC8 SALL4 H2AX SMC1A HORMAD2 ATM BRCA1 ZNF99 FAM9A FAM9B MLH3 ATR SMC6 ZFP62 TRIP13 MAU2 ZNF354A FAM9C SUCO SKIC8 UBR2 TRIM61 RNF212 SYCP2L MTBP
DBT SMC2 CCNB1IP1 BRCA2 DAZL SMC5 UBE2B ALKBH4 SUMO1 SPATA22 MIR223 SLC35B4 SLC39A4 NASP RBFOX2 H1-6 TSGA10 BNC2 CDK10 NIPBL PDS5B DNMT3L MSH2 ESPL1 JAKMIP1
PSMC3IP SELENOI PDCD2 MCM8 ZBTB14 PDCL2 SPACA1 ZNF763 ZNF569 ZNF629 ZNF501 ZNF44 BEGAIN MIR203A BCL6B MNT USP9Y DIDO1 RAI1 MAP3K4 XPC ZNF436 MNS1 CKS2 OPLAH
NEGR1 ESCO2 IGF2BP2 POU5F1B WAPL INCENP GDF9 SETX PRDM9 SLC39A2 SPIN1 MAGEA4 STS CYP26B1 H1-8 RAD9A CLGN CASQ1 ALDH1A2 CASQ2 RPL30 MUS81 POU5F1 SON BAG6
PLK2 MARS1 STAP2 JMY EME1 CPEB1 PAX9 RAD52 PLK1 RAD54B UBR1 ZNF135 POLB H2AC14 H2AC7 H2AJ H2AC17 BUB1B H2AC12 H3-7 H2AC11 MACROH2A2 H3-3A H2AC8 H3-3B
H2AC4 H2AZ2 GEN1 H2AB1 RND2 CDC7 H2AB2 SRL MACROH2A1 FANCA MAD2L2 CDK19 NEK1 MAPK7 VEZF1 CRTAP MRE11 TRDN STRN NLRP12 TECR P3H1 TSPAN10 UBE2A CRMP1
ZKSCAN7 STAG2 BLOC1S2 TIPARP CHM FKBP6 CCNA1 INSL3 RGMB
